PRKAG1
Homo sapiens, Enrichr library BioPlex 2017

Set type: proteins that physically interact with the named protein or belong to its complex
Resource: http://bioplex.hms.harvard.edu/

Genes (15):
- ATP2B3 (ATPase plasma membrane Ca2+ transporting 3)
- CCKBR (cholecystokinin B receptor)
- CUTA (cutA divalent cation tolerance homolog)
- DCLRE1C (DNA cross-link repair 1C)
- GLMP (glycosylated lysosomal membrane protein)
- PHKG2 (phosphorylase kinase catalytic subunit gamma 2)
- PRKAA1 (protein kinase AMP-activated catalytic subunit alpha 1)
- PRKAA2 (protein kinase AMP-activated catalytic subunit alpha 2)
- PRKAB1 (protein kinase AMP-activated non-catalytic subunit beta 1)
- PRKAB2 (protein kinase AMP-activated non-catalytic subunit beta 2)
- SLC2A8 (solute carrier family 2 member 8)
- SLC60A2 (solute carrier family 60 member 2)
- STIM2 (stromal interaction molecule 2)
- TRIM11 (tripartite motif containing 11)
- TUBB8 (tubulin beta 8 class VIII)
